Set: C2BBE1
Species: Homo sapiens
Database: Harmonizome dataset DepMap CRISPR Gene Dependency
Link: https://depmap.org/portal/cell_line/ACH-000009
Set type: cell line
Association: gene-cell line associations by sensitivity of cell line to gene knockdown
Measurement: relative cell proliferation

Genes (715):
ARHGAP28, IPO8, CALCOCO2, JUP, RHPN2, NDFIP1, TBKBP1, PNPO, PPP4R1, LETMD1, PLEKHS1, SERPINE2, OSBPL7, DNAH2, SC5D, C6orf132, ACVR1, RNFT1, GIP, SNX11, BLZF1, WDR53, PINK1, SLC45A1, SLC36A1,
VTN, ALKBH2, GLT6D1, LRRC46, AADACL3, MPZL3, ARID5B, VIL1, ZNF623, CERS6, FAM124B, PLAGL2, KATNA1, ZYG11B, AKR1A1, CRMP1, DNAH12, COL5A3, EGR1, ARHGEF37, MSMO1, ATP7B, OR10T2, KDM6A, AGMAT,
ZNF500, SEMG1, PLCE1, FCRL4, PACC1, GRIN2D, KCNJ16, TCAF1, ALOXE3, KDELR1, RETN, PRKCI, TBC1D7, PLOD1, NUMB, TMEM98, OAT, AMOTL1, MIEF2, TSTD2, ALPL, ATF6B, CHRFAM7A, TUBA3E, CLSTN1,
POLL, APTX, TNS1, SLC30A6, MICAL2, VASP, MYO10, TAS2R4, FKBP5, CLK4, ANKHD1, MYO9A, ID2, ABCC3, SND1, ANKRD40, SHOC1, IL18BP, GABRG3, ARF5, MFAP4, NRM, SP6, ZCCHC10, ZNF337,
HPX, GCNT2, OR11H6, GUCY1A1, DAW1, CCL27, TEX9, B4GALNT2, PLD6, FCRL3, PANK4, IRGM, NIPA2, TH, TNFRSF19, BDNF, TYW5, KSR1, DNAJB11, PAPSS2, RAPGEF5, PLEKHG4, CORO1C, TEAD4, TSACC,
TMEM97, DRG2, WDR38, SH3BP2, C3AR1, FOXR1, GID4, CHLSN, FAM43B, TPP1, CDH1, HP1BP3, SERINC3, OR1Q1, OR10G3, LIN28B, SPINT2, PDZD11, LPIN2, SEPTIN2, MPHOSPH9, CC2D1B, PODN, ARL10, HOXB2,
DLGAP2, SLC38A12, TRAK2, NOS3, IGF2BP1, C1QB, APOBEC1, SLC12A8, SLC9A5, PGBD1, ALKBH5, ZNF577, VWA5A, TATDN1, DAZAP2, E2F5, DKKL1, HERC2, AGAP1, SQLE, IL27RA, MUCL3, OVCA2, SPATA12, REXO4,
DPP3, CERT1, SEMA7A, SEPTIN11, FN3K, AOC2, MYO1C, HYI, ZNF322, IP6K3, GARIN6, UBA7, CAMSAP3, NHERF1, APPL1, BBS1, PCDHGA9, ARID3A, PUSL1, SHMT1, TMUB2, TPGS2, PARD6B, GMCL1, C1QTNF7,
TEX46, NIPA1, SEMA4G, BACE1, C17orf75, MSANTD3, TMEM89, CCDC17, BCO2, OR14J1, ZNF682, SLC11A2, ZNF224, MFRP, ZSWIM2, OR4D5, SLC11A1, JMJD7, SZT2, ZNF737, WNT4, ITGB6, SMPD4, CEBPA, LCOR,
SLC4A1AP, CDK5RAP1, KCTD21, GALNT18, FDFT1, TRAM2, ZNF649, CEP57L1, ARHGEF38, CRTAP, PABIR2, TAC4, STOML2, PTPRR, RFX5, POM121L2, CPPED1, CALY, SHC1, PTPRO, SACK1D, PRKAG3, TEDDM1, AKAP12, RAPH1,
DNAH7, TBX19, PDE8A, SCP2, ROPN1, TLE2, CDC25C, IQSEC1, LYRM9, UNC45A, NGFR, PIH1D2, LLGL1, ANXA2R, RTKN2, SOS1, GNB5, DIS3L, OR8D4, ELMO3, ZC3H12C, TRIR, GRAMD1B, GBGT1, MAP7D2,
LINGO1, RAB39B, ASAP3, DUSP16, TMEM238, TPO, ZNF16, TM9SF4, NRARP, ZNF93, CAMTA2, SERPINB6, YIPF5, R3HDM4, FKBP10, XAF1, C11orf87, LRRIQ4, TCF7L2, TOM1L2, TMEM134, RERE, CFAP46, SEC61A2, SIGMAR1,
SLC35E2B, PRPH2, TRIM55, CRK, DRC1, USP34, FAM13B, KCNJ1, TAAR8, FHL5, RHOG, PARK7, PSMD5, NUDT8, SGCA, RNF214, ITPRIPL2, TTC24, KRTCAP3, CTNNB1, TMEM201, LIN7B, RAD54B, HADH, BRINP3,
TRAP1, TNFRSF21, MSLN, OPRM1, SENP5, RAI14, IGFL3, ZNF227, OSBP2, CFAP126, ABCA5, KDSR, CALR, HPDL, UFSP2, PRXL2C, UBE2Z, OR52E8, RPS6KA2, TPTE2, TCERG1L, MYO3B, C7orf33, PRR15L, ZNF311,
SLC17A1, LRIG1, TMEM205, TMEM115, EZR, AS3MT, HMMR, SARDH, FAM161A, TNKS2, KCTD11, KHSRP, PTGIR, STAR, PAGE1, ZNF112, DBP, CIROZ, GPR157, GSK3A, PHTF1, SIAE, LRRC75A, AZIN2, ZNF414,
ANGEL2, STYK1, RPH3A, TNFRSF13B, ZNF41, EHHADH, ERLIN1, CBLC, NMNAT2, TTBK2, CD48, PRKCZ, SMCR8, ERBB2, PHOSPHO1, PTPRN2, SPAG8, HSD17B3, ERC1, UBE3C, MARCHF3, CTNNA1, DSG2, HID1, AMH,
IL40, DNPEP, IER3IP1, RELT, PLEK2, UPK2, RSAD2, HECTD3, KLF13, C1QTNF8, PER3, TLCD5, PPP1R3C, PCDHA10, TMEM129, TPRA1, ST6GALNAC3, HIP1R, NCOR2, APOA1, GPR162, FOXRED2, SLC12A9, ZIK1, TCAIM,
TCFL5, TCF7, NMNAT3, NR1D1, ZDBF2, ZNF706, ZNF439, SCAPER, CLEC4D, NENF, DNAJC5G, ITGB1BP1, MAP9, PARD3, IDH1, SKOR1, SMIM14, RASIP1, SKAP1, BCL2L13, DNAJB14, MYO18A, MXD1, NOS2, DCUN1D1,
PECR, OR6K3, CAPNS2, ACO1, BMPR1A, SLC2A4RG, EGFR, MORN4, CHRNA4, TRIP13, OR1J2, KRTAP21-3, ORM2, GYPA, MPRIP, PLEKHO2, WDTC1, CBX6, TMLHE, IFT20, SLAMF7, VPS26A, CPLX1, BCL2L11, BCL2L14,
APBB1, CYP27C1, PRMT7, CANT1, KRTAP6-1, PRKAR2A, CA6, SQOR, LRRTM2, HPSE2, APOBEC3B, CYP27A1, ARL14EPL, ASPH, GRK2, PCDHB6, MDH1B, SULT2B1, CCDC62, RSAD1, HSPA4, INMT, L3HYPDH, KIR2DL4, CENPF,
FBXO11, RAB40B, DUSP8, GTF2I, PLCH2, PRSS3, DBT, PANK3, WNT6, PM20D1, SLC22A23, FAM186A, PUM1, ZBTB9, OR5AU1, SPATA31G1, SLC39A4, JSRP1, BRK1, CNTRL, ACTR3B, TEX38, OR51G2, MUC20, C1orf185,
HYDIN, SLC10A2, GLB1L3, BAG1, KIF3A, SPMIP9, TBX22, MREG, ST6GALNAC6, IDE, RNF39, MEP1A, ZDHHC4, SFMBT2, ZNF436, SEC62, GAMT, BCAR1, TMPRSS7, APOC4, NCOA6, EMC10, IPO5, DDR1, CDK5R1,
RNASE4, PPP6R3, MARCHF7, CREB3, AMBRA1, MAP1S, LY6G6C, HDIP1, DYDC1, LRG1, PTCRA, FBF1, SEPHS1, NEIL1, AP5S1, OR6C76, LYST, PGCKA1, MC4R, CRYGC, FAM219A, NR2C1, ANO2, CBX1, CLDN10,
CADPS2, DYNLT1, TIPE1, SLC4A2, IZUMO1, DDX17, NCF4, DPCD, FUCA2, SSR2, ZNF664, NUFIP2, KIF24, ARHGAP17, RIOK3, USP44, CPT2, KRTAP19-1, H4C4, ARMC3, BIN1, SHC4, PLEKHM3, HEATR6, FASN,
TBC1D22A, FAM114A2, ABR, FBXO40, PITRM1, HDAC10, GOLGA2, USF1, DRC12, CACNA1S, VCF2, PADI1, SYTL4, MZT2A, ZNF627, FBXO10, PLK3, TUT4, INVS, HPS6, IGFN1, ZNF652, PATE2, ENTREP2, SACK1G,
AGBL5, ZNF749, SLC25A28, CSTA, P2RY13, HAT1, FAM217A, GPAT3, ACTL10, MRGPRD, HLA-DPB1, CPB1, SLC23A2, PLA2G4D, RPE65, SLC2A5, BTNL3, GLIPR2, LYPD6, PRR7, CEP131, CNTNAP2, STAT5A, CES2, BTBD9,
TUBA8, SLC7A8, NR1H4, UNC13B, PRSS58, SMAGP, RCE1, MAEL, SLC35F2, NBEAL2, CEP68, ELF2, STMND1, DEFB126, H4C16, SLC33A1, LRRC3B, RNF123, RAD52, RMC1, FERMT1, LY6D, MSH5, CACNA1G, P2RY11,
GOLGA7B, DNAI1, OR2AG2, PEX11A, RABEPK, PTPRK, DAAM2, GHDC, OR2B6, BPIFB4, ASH2L, HSD3B7, PCDHA12, INS, KNG1, IL22, RGS20, HSBP1, OR2Y1, GPATCH3, NIBAN2, C2orf69, CDC42EP5, OR51E1, ODF2L,
TACC2, DPH5, ARAF, FYTTD1, SP4, FSD1L, KIF5B, ARPC5, AKAP10, CAMTA1, EPC1, EPYC, ALDH6A1, CFAP144, IQGAP3
